Organism: Drosophila melanogaster
Source: FlyEnrichr library GO Molecular Function 2018
Set type: genes annotated to a Gene Ontology molecular function

Genes (9):
CG11155, clumsy, Ekar, GluRIIA, GluRIA, Grik, GluRIIC, GluRIIB, GluRIID

Gene set: kainate selective glutamate receptor activity (GO:0015277)
